# response to wounding (GO:0009611)

Organism: Rattus norvegicus
Source: miEAA, GO Annotations indirect mature

microRNAs (16):
- rno-miR-200a-3p
- rno-miR-181a-5p
- rno-miR-190a-5p
- rno-miR-494-3p
- rno-miR-29a-3p
- rno-miR-208b-3p
- rno-miR-214-3p
- rno-miR-1-3p
- rno-miR-34a-5p
- rno-miR-181d-3p
- rno-let-7a-5p
- rno-miR-27b-3p
- rno-miR-132-3p
- rno-miR-223-3p
- rno-miR-139-5p
- rno-miR-18a-5p
